Phenotype: utricular degeneration
Species: Mus musculus
Database: Mouse Genome Informatics, Mammalian Phenotype annotations of single-gene genotypes
Description: degeneration or loss of the larger of the two sacs in the vestibule
Identifier: MP:0004332
Parent terms: is a abnormal utricle morphology

Genes whose perturbation gives this phenotype (4):
- Gy (gyro deletion region): Gy/Y PMID:3460077
- Hmx2 (H6 homeobox 2): Hmx3/Hmx2<tm3Tlu>/Hmx3/Hmx2<tm3Tlu> PMID:15363417
- Hmx3 (H6 homeobox 3): Hmx3/Hmx2<tm3Tlu>/Hmx3/Hmx2<tm3Tlu> PMID:15363417
- Slc12a2 (solute carrier family 12, member 2): Slc12a2<K842*>/Slc12a2<K842*> PMID:24009395
